Organism: Homo sapiens
Source: ChEA3 tissue library, all tissues
Content: genes co-expressed with the factor in samples of this tissue

Co-expressed genes (300):
ACCSL, KPNA7, TUBB7P, NLRP9, H1-8, TUBB8P7, TUBBP5, NLRP4, ACTL8, MKRN6P, ZNF840P, EBLN1, TUBB8P4, GDF9, NLRP13, BOD1, TRIM77, NLRP11, OOEP, CFAP58, WEE2, TUBB8, BCL2L10, ZAR1L, EZHIP,
TECTA, PABPN1L, C11orf40, REC114, HNRNPA1P8, HSF2BP, TPRXL, FAM220A, TUBB8P9, DNMT1, DPPA3, GTF2A1L, RP1-253B10.1, ZAR1, TUBB8B, GEMIN5, BTG4, RP3-454G6.2, CCNB3, SH2D4A, TUBB8P10, SOHLH2, OR8G5, OOSP2, PCP4L1,
ZP4, SLC6A5, NCAPD2P1, PDE6C, SUPT20HL2, FIGLA, NLRP5, PROSER1, TENT4A, ZC2HC1B, CNBD1, PAIP1, ADAD1, DMRTB1, ARB2BP, DCDC2, SPDYC, DPPA5, EIF4E1B, OOSP1, ABCC6P1, AC226119.4, FAM13A, MSRA, CDK7,
FAM228A, ARMC2, PTTG1, PDE8B, AURKC, ZP2, OTX2, KHDC3L, H1-1, ASS1P11, UNC13C, SAXO1, ZNF215, RNF34, PADI6, RIIAD1, TCL1A, GPR39, ZSWIM3, SLC38A8, DLGAP5, CH507-42P11.2, PKD1L3, TUBB8P6, DPPA3P2,
MICAL2, BMP6, IPO8, PRDM10, B3GNT2, DOP1A, RP11-723O4.6, GABRR3, HENMT1, TLE6, RBM46, GNAT2, PARL, IWS1, ALG1L15P, AC066692.3, BMP15, NAA11, CCDC27, DEPDC7, NPM2, SIN3A, PHEX, USP2, IQUB,
SVOPL, TNFSF12-TNFSF13, TUBB8P8, UBE2Q2, SKP2, ZP1, NANOS1, UHRF1, TUBB8P11, RNF38, AC010091.1, PCNA, KCNK9, CUL5, RP11-529J17.3, ZP3, PNLDC1, GNA14, AURKA, TDRD1, SATB2, SPDL1, ZNF204P, C6orf52, RGS2,
MYO1H, VPS8, CFAP96, CCDC15, PLEK2, CARMIL1, HPF1, DDX10, HERC6, SKOR1, TGM7, RP3-468K18.7, MTMR3, NLRP8, TIAM1, ESCO2, STAG3, RP11-491H9.3, PAXIP1, GRB7, FAM90A24, SLC5A11, SERBP1P3, GYG1, LIMA1,
PIWIL3, UCMA, TMEM252, PATL2, KBTBD6, GGACT, CLK3P2, FBXW12, BPGM, ASTL, CCDC25, NSMCE4A, POLR2M, EIF4ENIF1, ESRP1, KDM1B, ASF1A, ALOXE3, ABCB4, HHLA2, SYCP2, RBMX2, AC009237.11, SASS6, TOPAZ1,
KCNK17, UNC93A, HDGFL1, NLRP2, HYLS1, PRELID2, ZFAND2A, RP11-119D9.4, RMC1, DCDC2C, TUBAL3, GOLGA2P8, GAB1, PDPK2P, CCDC6, DNAI7, MTND5P1, RP11-411B10.4, COX4I2, CCZ1, HPSE2, KRT73, MAEL, CNNM2, C19orf67,
TUBG2, PRR15, AC013268.3, IL17B, ST13P12, OFD1, RPL19P11, CHEK1, SUGCT, RP11-366M4.11, GPHA2, PCDHAC2, SNRK, NOC3L, UNKL, MSL2, HIPK4, PDZD9, ZNF727, EIF3KP2, TAX1BP1, CCZ1B, SUGT1, COPS8, ZNF519,
DSCAM, SLC35A5, EMX1, PPRC1, KIF4A, GPR37, RIOX2, CPSF4L, ZFPM2, SOX15, SYCP2L, C5orf34, POLB, SLC27A6, YPEL5, KATNAL1, TPRG1, RADIL, SUCLA2P3, AC112229.1, C3orf70, RP11-748H22.1, PARP16, HTR3C, RP11-537I16.2,
RP11-638I8.1, NUDCD1, OR8G3, OXT, PRUNE1P1, SGCB, CTDSPL2, EEF1DP4, ZNF658B, JMY, PABIR1, FAM86MP, EPSTI1, ZBTB49, RNF111, RPL7AP64, LDHAL6A, PCDH11X, CCNYL1, CNOT11, C4orf50, DDX4, SYTL3, FAM86B2, RPL23AP87

Transcription factor: ZNF155 (zinc finger protein 155)
